Disease: diverticulitis
Species: Homo sapiens
Database: Rat Genome Database disease ontology annotations
Description: An intestinal disease characterized by the formation and inflammation of diverticula within the bowel wall.
Identifier: DOID:7475
Synonyms: diverticulitides
Parent terms: is a gastroenteritis; is a intestinal disease; is a Intraabdominal Infections
Child terms with annotated genes: diverticulitis of colon (2)
Evidence codes: EXP inferred from experiment; IEP expression pattern

Genes annotated directly (2):
- NALF1 (NALCN channel auxiliary factor 1): EXP from CTD PMID:28585551
- SLC6A4 (solute carrier family 6 member 4): IEP PMID:18491196

Further genes annotated to more specific terms (2):
- CD163 (CD163 molecule)
- CD68 (CD68 molecule)
